Transcription factor: BARX1 (BARX homeobox 1)
Species: Homo sapiens
Database: ChEA3 tissue library, pancreas
Content: genes co-expressed with the factor in samples of this tissue

Co-expressed genes (300):
FBL RPS16 TIMM50 EID2 AKT2 HOXC13 HOXC10 DLL3 HMX3 CARD18 PAF1 MED29 PSMC4 HHIPL2 HMX2 CEND1 PPP1R14A TRIM6 FBXO27 RP11-126O22.1 DDX43 EIF3K TMEM278 OOEP CIMAP1D
FOXO1B PRAME TBX1 FBXO17 HOXC12 SUPT5H ELOVL2 PRR35 RGS20 ESX1 CYB5R2 NRIP3 HOXC11 GNA12 KCNQ5 NFKBIB RP11-561N12.5 ACOT12 ZNHIT6 MICB UBE2S PITX3 RUMY2 MT1L RP11-561N12.6
RP11-125H8.1 ACP7 CCNP POLR1E VAX1 MAP3K10 RBM24 SAMD4B RP11-146E13.5 DRAP1 FZD9 CEP20 TP53TG3B CTB-14A14.2 RP11-501C14.7 H3P4 CBX3 RP1-302G2.5 KIF25 PAX2 HTR1B ZNF780B ZNF878 DDIAS CA8
CEP55 UBASH3B CLTA FAM43B MREG MYBL1 RUMY4 CGAS BTG4 OSTM1 RRM2 MRPS12 CTPS1 SLC35F2 C1QTNF12 FAM43A EIF5A2 RP11-126O22.11 MFGE8 ATP8B3 EIF4G2 ARHGAP11A LRFN1 EFHD1 SPMAP2
INPP5A ECH1 HS3ST6 ARSI RP11-126O22.9 CD70 B4GALNT1 NIPA1 TPX2 INHBB RP11-126O22.2 CENPVL3 MELK AC008427.2 RP11-126O22.8 KHSRPP1 RP11-126O22.10 ATF5 RFLNB TNNT1 CACNG7 CCT6A MRGBP PTCHD3 EPDR1
PABIR2 ARHGAP19 ADORA2B GRHPR AKAP12 RP11-71B7.1 CYP26C1 KRR1 DYRK1B NXN DLX3 SLC10A4 RPS6P8 RBFA MCOLN2 KLHL5 RNF182 CENPVL1 RP11-141O19.1 CIP2A CCP110 RAP2CP1 NRG2 FKBP1A RUMY1
IL31RA CEP85 RACGAP1 SGO2 EIF3EP1 RP11-126O22.5 DLX2 BASP1 ANLN MTFR1 CDCA5 AVPR2 KIF23 NF2 KLHL4 RP11-126O22.6 VBP1 UBE2M ERCC6L BUB1 PHLDA2 KIF4A BFAR STEAP1B BIRC5
MED15P5 UBA2 OTUB2 STAC LA16C-60H5.7 WBP1L SH2D5 EMD BUB1B CRIPTOP7 IPO7 HAPLN3 TMEM41B RP11-654E17.2 CBL DPY19L2P1 FHL2 EIF3B OIP5 ZBTB5 CENPI DEPDC1 GOLM2P1 PGAM1 PSMD13
SPDL1 ARHGAP29 CHD5 CENPH RP11-126O22.7 NUP98 NUDT11 GAS2L3 HLTF PERP CD109 P3H2 CABYR EIF3J SPDYE20P HOXC6 PLEKHG2 RP11-496I2.5 RP11-126O22.4 SATB2 MYPN AC013461.1 PRC1 RBMXL2 RHPN2
POM121L2 YBX2 HOXB7 SLC4A7 TCAM1P U2AF2 HJURP ZNF546 SSX4 SSX4B BUB3 ALYREF PTGES3 NAP1L4 RP11-55J15.2 ERLIN1 PGAM5 NETO2 OR1F2P CEP57L1 HERC4 RP11-1223D19.1 ABCC1 KRT32 HSF2BP
NABP2 SMIM10 GINS1 WDR76 NEU4 GARIN2 RPF1 RP3-525L6.2 ASCC1 EPB41L2 PADI2 GDF5 MT1A YIF1B ELMOD1 RASL11A RPF2 MERTK CCDC137 WT1 OR2AG2 MOSPD1 PDCD2 NCEH1 RP11-564D11.3
GPIHBP1 TYMS KREMEN2 SPAG5 GALNT7 FRG1CP ANKRD63 TMEM156 MGAT5B CENPA SNX18P23 KNL1 MRTO4 RP11-834C11.12 FIGNL1 ECT2 POFUT1 LRRC8C CCDC63 AIRIM PRIM2 SMIM45 CHPT1 ITPRIPL1 ZNF215
